# CHML

Organism: Homo sapiens
Source: miEAA, miRTarBase mature

microRNAs (34):
- hsa-miR-1-3p
- hsa-miR-106a-3p
- hsa-miR-1183
- hsa-miR-141-3p
- hsa-miR-192-5p
- hsa-miR-200a-3p
- hsa-miR-206
- hsa-miR-20b-3p
- hsa-miR-215-5p
- hsa-miR-224-3p
- hsa-miR-27b-5p
- hsa-miR-3121-5p
- hsa-miR-3163
- hsa-miR-33b-3p
- hsa-miR-3662
- hsa-miR-371a-3p
- hsa-miR-371b-3p
- hsa-miR-410-3p
- hsa-miR-450b-5p
- hsa-miR-4694-3p
- hsa-miR-4698
- hsa-miR-4714-3p
- hsa-miR-5011-5p
- hsa-miR-515-3p
- hsa-miR-5189-3p
- hsa-miR-519e-3p
- hsa-miR-522-3p
- hsa-miR-548c-3p
- hsa-miR-556-5p
- hsa-miR-613
- hsa-miR-6505-5p
- hsa-miR-6793-3p
- hsa-miR-96-5p
- hsa-miR-98-5p
